GO term: cellular response to bacterial lipopeptide
Species: Sus scrofa
Database: Gene Ontology annotations
Description: Any process that results in a change in state or activity of a cell (in terms of movement, secretion, enzyme production, gene expression, etc.) as a result of a bacterial lipopeptide stimulus.
Identifier: GO:0071221
Parent terms: is a response to bacterial lipopeptide; is a cellular response to bacterial lipoprotein
Child terms with annotated genes: cellular response to diacyl bacterial lipopeptide (1); cellular response to triacyl bacterial lipopeptide (1)
Aspect: biological process
Evidence codes: IBA biological aspect of ancestor

Genes annotated directly (1):
- TLR10 (toll like receptor 10): involved in, IBA

Further genes annotated to more specific terms (2):
- TLR1 (toll like receptor 1)
- TLR6 (toll like receptor 6)
